GO term: detection of chemical stimulus involved in sensory perception of smell
Species: Mus musculus
Database: Gene Ontology annotations
Description: The series of events involved in the perception of smell in which an olfactory chemical stimulus is received and converted into a molecular signal.
Identifier: GO:0050911
Synonyms: perception of smell, detection of chemical stimulus; perception of smell, sensory detection of chemical stimulus; perception of smell, sensory transduction of chemical stimulus; sensory detection of chemical stimulus during perception of smell; sensory detection of scent; sensory detection of smell
Parent terms: is a detection of chemical stimulus involved in sensory perception; part of sensory perception of smell
Aspect: biological process
Evidence codes: IBA biological aspect of ancestor; IDA direct assay; IEA electronic annotation; IMP mutant phenotype; ISO sequence orthology; ISS sequence or structural similarity

Genes annotated directly (9):
- Cngb1 (cyclic nucleotide gated channel beta 1): involved in, IMP (occurs in olfactory epithelial cell; part of response to odorant) PMID:28053034
- Gucy2d (guanylate cyclase 2d): involved in, IMP PMID:17724338; IBA
- Or1a1 (olfactory receptor family 1 subfamily A member 1): involved in, ISS
- Or1a1b (olfactory receptor family 1 subfamily A member 1B): involved in, IDA PMID:15598656
- Or2c1 (olfactory receptor family 2 subfamily C member 1): involved in, IDA PMID:29659735; IBA
- Or4e2 (olfactory receptor family 4 subfamily E member 2): involved in, IMP PMID:22328155; IMP PMID:25185561; IDA PMID:27019154; IBA
- Or51e2 (olfactory receptor family 51 subfamily E member 2): involved in, ISS; IEA; ISO
- Or6a2 (olfactory receptor family 6 subfamily A member 2): involved in, IDA PMID:29569669; IDA PMID:9875846; IBA; ISO; 1 more
- Slc24a4 (solute carrier family 24 (sodium/potassium/calcium exchanger), member 4): involved in, IMP (occurs in olfactory epithelial cell; part of response to odorant) PMID:28053034

Genes annotated directly: involved in, IEA (888):
Or4a69, Or7h8, Or5p52, Or5m3b, Or9k2b, Or55b3, Or8k23, Or52ab2, Or5w1b, Or51k1, Or3a4, Or4p23, Or4c105, Or5b107, Or4k42, Or8b1b, Or6c6c, Or5k1b, Or4a73, Or4f58, Or52b1, Or4c12b, Or52e18, Or6c2b, Or51aa2,
Or5k17, Or4c123, Or52i2, Vmn2r3, Or5p76, Or5w14, Or8d1, Or11g1, Or5d36, Or4c114, Or52r1b, Or9i14, Or9m2, Or55b4, Or4k5, Or52ac1, Or7e178, Or4p4, Vmn2r6, Or56b35, Or5w22, Or52e15, Or13a27, Or7g25, Or4k41,
Or3a1d, Or5b111, Or4x11, Or5k3, Or4z4, Or5k8, Or5p50, Or9k2, Or8k30, Or5aq1, Or5p58, Or1o4, Or4p19, Or8g32, Or52ad1, Or5d41, Or5ac16, Or5b108, Or5m13, Or5l13, Or4f47, Or5h22, Or14j1, Or5d45, Or51a6,
Or4a72, Or8b12i, Or9g4, Or5w18, Or5h19, Or4a66, Or4c102, Or1e23, Or4c31, Or5al7, Or6c208, Or5aq7, Or8b1c, Or11h4b, Or4c110, Or5ac23, Or4c52, Or52j3, Vmn2r2, Or52n2b, Or5b95, Or1ad6, Or52h2, Or52ab7, Or14j10,
Or1n1b, Or8h7, Or7e174, Or52z12, Vmn2r81, Or4c112, Or9s27, Or7g30, Or5p66, Or5b116, Or5ac24, Or4k51, Or5a1, Or8w1, Or4f14d, Or11h23, Or5p62, Or6c68, Or51a24, Or6s1, Or5b112, Or8k40, Or4a15, Or8h9, Or1e16,
Or4f61, Or1j10, Or5h23, Or6c3b, Or10q3, Or4e5, Or1d2, Or4a78, Or11h7, Or4b12, Or14a259, Or1e19, Or4c117, Or1e26, Or9s14, Or52s19, Or6c3, Or6c206, Or4k35, Or8b42, Or8g53, Or5b120, Or4k48, Or1f12, Or1af1,
Or14j6, Or5al1, Or4c15, Or3a10, Or5d46, Or8g2b, Or5p51, Or9s23, Or5t9, Or51b4, Or8b12c, Or4d10b, Or4f53, Or5b109, Or7g21, Or5p53, Or14c39, Or4f57, Or6z3, Or8c20, Or1j21, Or7e175, Or4c115, Or5m8, Or4f14b,
Or6c1b, Or5b124, Or10x1, Or14j8, Or7a42, Or8b12, Or1e1f, Or5w12, Or14c43, Or51a8, Or4c124, Or5p1, Or5al5, Or6c69, Or5ac25, Or5be3, Or51a10, Or8b43, Or5m10b, Or13a26, Or4g7, Or51f1d, Or52a20, Or4a80, Vmn2r82,
Or6b6, Or56a3, Or8d2b, Or13a25, Or2y1g, Or7g33, Or5m11, Or5k14, Or4k38, Or1b1, Or6c65, Or4a67, Or14c45, Or8k17, Or52m2, Or6e1, Or51i1, Or8k39, Or51af1, Or8k3, Or9e1, Or4f59, Or6c88, Or51b6b, Or52a24,
Or6c211, Or5b123, Or52ab4, Or10q12, Or6f2, Or52s1b, Or6x1, Or51f1, Or5b96, Or5w17, Or4s2, Or13a19, Or13a21, Or9s13, Or5m9b, Or7a40, Or51ab3, Or4c15b, Or10p21, Or10q1, Or52e8, Or4q3, Or8c10, Or52a33, Or8g52,
Or6c210, Or4s2b, Or5bw2, Or8g35, Or4f54, Or52x1, Or5ak20, Or14j5, Or4c101, Or52n2, Vmn2r1, Or5k1, Or6c203, Or8k18, Or5p64, Or4b1b, Or7g17, Or5b21, Or12d2, Or5b102, Or7e168, Or13a28, Or9i16, Or4d10c, Or9g3,
Or52n3, Or6c8b, Or8b1, Or6b3, Or8k38, Or8k35, Or51t4, Or8d6, Or5bs2, Or2m13, Or51r1, Or4c11, Or6c215, Or4x13, Or52k2, Or1j1, Or5d40, Or8c11, Or8b3b, Or10b1, Or1aa2, Or8b55, Or5g26, Or6c205, Or52e19,
Or51ag1, Or8d2, Or8g23, Or8s16, Or4b1d, Or8g55, Or56b1, Or5ae2, Or8g17, Or1j17, Or5b117, Or1j12, Or6z7, Or6c207, Or4m1, Or13a22, Or8g2, Or4c106, Or1q1, Or11q2, Or5p73, Or13a18, Or4p18, Or52w1, Or6c7,
Or14c41, Or4a75, Or6d12, Or4c3d, Or8k3b, Or5w8, Or8j3b, Or52a5b, Or4a81, Or7c19, Or5ak25, Or5b121, Or4c121, Or5d37, Or5p78, Or7g19, Or9g19, Or8c15, Or4c3, Or4c11c, Or7e176, Or14j4, Or6c2, Or14c44, Or6d15,
Or8c17, Or8k41, Or4c1, Or5w20, Or7e165, Or4p21, Or5m13b, Or8j3, Or1x6, Or51m1, Or8k16, Or5o1, Or5b97, Or51f23, Or52n4, Or5b104, Or8b47, Or8g37, Or9i1b, Or4c11b, Or8g50, Or4k6, Or4c58, Or7e169, Or4k2,
Or8b41, Or5a21, Or7a38, Or5j1, Or52n20, Or5af1, Or52p1, Or4f60, Or10v5, Or1x2, Or51g2, Or4c103, Or8b49, Or6z6, Or8g20, Or5w10, Or8h10, Or7g27, Or6c1, Or8d4, Or8u9, Or10v9, Or4c118, Or5d20, Or14j7,
Or6c201, Or51g1, Or5p56, Or11j4, Or4c125, Or8d23, Or5bb10, Or4a74, Or1l8, Or11g24, Or52s6, Or56b34, Or6c209, Or8u8, Or8c8, Or52e8b, Or10h1b, Or5d35, Or5m5, Or5w11, Or6c5c, Or8g30, Or1j20, Or11g27, Or51q1,
Or5m9, Or9q2, Or5w1, Or7d9, Or4c113, Or4f52, Or5ap2, Or5p80, Or52e19b, Or8k28, Or5d3, Or52e4, Or4d10, Or51l4, Or1j18, Or8b39, Or5b106, Or6d14, Or4k47, Or4l1, Vmn2r7, Or8g24, Or4p8, Or7g34, Or5j3,
Or7a35, Or1ab2, Or8s5, Or5b12, Or9a7, Or8b53, Or5ac22, Or5p54, Or4a2, Or51d1, Or8b48, Or7g22, Or6c38, Or6c216, Or1o2, Or4c107, Or5p55, Or4f4b, Or51a7, Or8h6, Or5ak22, Or5h25, Or14a257, Or8b44, Or6f1,
Or5i1, Or9g20, Or8c9, Or4c127, Or5p79, Or7g28, Or2r2, Or5m3, Or1j13, Or5b113, Or4k15c, Or5ac21, Or5b122, Or5ar1, Or13p8, Or10ak12, Or9s15, Or1j16, Or8k27, Or4g17, Or6c5, Or5t5, Or5ae1, Or4k77, Or5w15,
Or52l1, Or7a37, Or5h18, Or5ac19, Or5d43, Or6c74, Or14c46, Or4c35, Or4p20, Or5p69, Or4a76, Or5aq6, Or3a1c, Or1ak2, Or8b57, Or6c66, Or52h1, Or4c126, Or5b99, Or5af2, Or52b4, Or8j3c, Or7g35, Or4x6, Or5d44,
Or1n2, Or4a68, Or5g23, Or56b2, Or1o3, Or52m1, Or8g18, Or5g27, Or5t15, Or4a39, Or4k52, Or8k53, Or1j14, Or6c33, Or4k15b, Or8g36, Or5h26, Or5b101, Or11g26, Or5p68, Or1s2, Or5m11b, Or5w16, Or4a70, Or8b12b,
Or5p70, Or1p1c, Or6d13, Or5d47, Or51aa5, Or8b38, Or9s18, Or11h6, Or1l4, Or5p67, Or5v1, Or8b50, Or5p5, Or5p72, Or8h8, Or4c108, Or8g34, Or6c70, Or51f23b, Or52e7, Or52h9, Or8b101, Or4p7, Or51a39, Or5m12,
Or6c219, Or5p63, Or4c109, Or8i2, Or5w19, Or52u1, Or56a5, Or7c70, Or4c12, Or52e5, Or13l2, Or6c6, Or6z5, Or9k7, Or1m1, Or5k15, Or1j15, Or9i1, Or7a39, Or5h17, Or11h4, Or10a5, Or4g16, Or2ag2b, Or7e166,
Or8b54, Or13a24, Or52ae9, Or11l3, Or1e1c, Or5ak24, Or4d5, Or5t16, Or51f1e, Or2at4, Or52d13, Or8s8, Or52z1, Or5d18, Or7e170, Or51p1, Or4f56, Or4c120, Or6c76, Or7e177, Or5t18, Or8b9, Or8g21, Or8g54, Or52b2,
Or4d2, Or1ad8, Or1j19, Or1e34, Or7a36, Or8k21, Or13e8, Or1e35, Or51q1c, Or8b40, Or51h1, Or52e3, Or56a4, Or52z14, Or56b1b, Or14j9, Or6c212, Or8b52, Or51a5, Or51s1, Or10w3, Or13a20, Or51f5, Or8g27, Or5g25,
Or2t29, Or8k22, Or6z1, Or9r3, Or4f15, Or9a2, Or11g2, Or4a71, Or6c76b, Or7g18, Or6c202, Or51ac3, Or4l15, Vmn2r65, Or8b36, Or5p60, Or5p59, Or4k36, Or1e30, Or52s1, Or2h2, Or1e31, Or1e21, Or5p81, Or4c104,
Or52ae7, Or56a41, Or8b37, Or4d11, Or7g26, Or1o1, Or14a260, Or14p1, Or8k1, Or1l4b, Or14c40, Or9r7, Or8b51, Or7g12, Or4c10, Or9i2, Or4a77, Or6c213, Or5p4, Or9m1b, Or7g20, Or1o11, Or10q1b, Or14j3, Or5c1,
Or7g29, Or5b118, Or4f6, Or52a5, Or1i2, Or52n4b, Or5t17, Or5t7, Or7g32, Or52d3, Or8b3, Vmn2r4, Or4a47, Or1e1, Or8b8, Or7g16, Or8k25, Or10v1, Or51b17, Or7g31, Or51l14, Or8k24, Or52n5, Or1n1, Or1p1,
Or7e173, Or9g4b, Or4n4b, Or6c214, Or51v14, Or4n5, Vmn2r120, Or8b56, Or5e1, Or52h7, Or4k37, Or7g23, Or5al6, Or3a1, Or51ah3, Or4k1, Or8b35, Or4d2b, Or11g7, Or5p61, Or51a25, Or5au1, Or1e25, Or10x4, Or1e32,
Or5d14, Or7d11, Or12k7, Or9m1, Or13a17, Or10al5, Or51a43, Or55b10, Or4k44, Or4k45, Or8c18, Or14a256, Or1e33, Or5l14, Vmn2r5, Or4k15, Or5aq1b, Vmn2r83, Or4c100, Or5as1, Or8c13, Or8c16, Or8g19, Or4b1, Or9a4,
Or8g28, Or6c75, Or1j4, Or5p57, Or8a1b, Or4k40, Or4d6, Or6c69c, Or4c116, Or9g8, Or51b6, Or8s10, Or51ai2, Or4c99, Or5ac20, Or4k49, Or6c66b, Or8k37, Or5p6, Or51v8, Or5ak23, Or5an6, Or52r1c, Or5b12b, Or5bb12,
Or4c119, Or5ak4, Or1j11, Or56a3b, Or51i2, Or6c69b, Or11n2, Or52d1, Or5b3, Or3a1b, Or7a41, Or4c10b, Or1e17, Or4f14c, Or4f62, Or52p2, Or8s2, Or6c8, Or52b3, Or52r1, Or8k32, Or4p22, Vmn2r26, Or8b4, Or5w13,
Or5g29, Or52e2, Or52z13, Or5b105, Or8k33, Or8b46, Or8u10, Or51k2, Or4a27, Or1e29, Or5b119, Or5d16, Or5k16, Or14j2, Or5bh3, Or4f14, Or6c5b, Or5b24, Or5d38, Or52b4i, Or51e1, Or11a4, Or4n4, Or9q1, Or8g4,
Or2i1, Or1e22, Or1ad1, Or5m10, Or6c35, Or14a258, Or4c29, Or4a79, Or52n2c, Or10p22, Or8g33, Or8g51, Or4f7, Or5b94, Or5d39, Or8k20, Or7d10, Or5ac17, Or52z15, Or4c122, Or6b2b, Or5ac15, Or5g9, Or8d1b, Or6c217,
Or11g25, Or5a3, Or5b98, Or8g26, Or2at1, Or1f19, Or51h5, Or6c204, Or4c111, Or4b13, Or51f2, Or6b2, Or4d1

Genes annotated directly: involved in, IBA (243):
Or10g3b Or2y1f Or10j27 Or2d36 Or6k14 Or2ak4 Or2a51 Or2d3 Or10al7 Or2w3 Or2a25 Or2b4 Or2d4 Or2a20 Or2r3 Or5v1b Or10ag59 Or10a48 Or2h15 Or2t26 Or13c7b Or2q1 Or2t43 Or10g3 Or6n2
Or2t35 Or13ae2 Or2r11 Or10j3 Or12k8 Or2f1b Or10a3b Or2t49 Or10d4c Or10j7 Or10aa1 Or2t1 Or10al4 Or12e10 Or10g1 Or2a54 Or2aj5 Or12j3 Or2v1 Or10u4 Or13d1 Or2w2 Or2ah1 Or12d13 Or2w4
Or10ag53 Or2a12 Or6k4 Or4e1 Or2n1d Or10d5 Or10ad1b Or10ab5 Or6k2 Or10ad1 Or2aj6 Or2b28 Or2y1b Or2av9 Or2ad1 Or2b7 Or13a1 Or12e14 Or10k2 Or10a4 Or2d2 Or6b13 Or2y1 Or2y1c Or10ag60
Or13n4 Or2y1e Or12j2 Or10ab4 Or2bd2 Or10j3b Or13c25 Or10j5 Or10g9b Or10ac1 Or2a14 Or2z2 Or13c7c Or2y17 Or2y11 Or2h1 Or2l13b Gm7609 Or2t46 Or2y1d Or2ag2 Or10ak13 Or2j3 Or10ag54 Or12e8
Or2t47 Or10al3 Or2y14 Or7r1 Or13p10 Or2ag16 Or10ak11 Or2ag15 Or2ag1b Or6b9 Or10s1 Or6n1 Or10d1 Or2y13 Or2h2c Or13j1 Or2b2b Or12j5 Or2aa1 Or13f5 Or2ak6 Or2a56 Or2aj4 Or10a3n Or13p5
Or6b1 Or10aa3 Or2y3 Or10ag2 Or10d3 Or2w1 Or2a57 Or2g7 Or2n1 Or10n1 Or2a7 Or10u3 Or13p4 Or2l5 Or10al2 Or12d12 Or10g6 Or2j6 Or2w6 Or10ak9 Or2b2 Or2y8 Or12e7 Gm52955 Or2t48
Or2ag19 Or2ag12 Or10p1 Or10h5 Or2o1 Or2a52 Or10g1b Or2d3b Or2ak5 Or13c7d Or2n1e Or10am5 Or10ag56 Or12e9 Or10ak14 Or2n1c Or2w1b Or1r1 Or10a49 Or10w1 Or13p3 Or2ag13 Or2ak7 Or2y15 Or2f2
Or13g1 Or2y16 Or12d17 Or10a3m Or2ab1 Or10a3 Or10d4 Or2d2b Or2y6 Or2t45 Or2f1 Or10d1b Or12d15 Or10g7 Or2ag17 Or11i1 Or2a5 Or12e13 Or6k6 Or2t44 Or2y10 Or10a2 Or12j4 Or2y12 Or2b6
Or13c3 Or10h28 Or10g9 Or10ak7 Or10d1c Or6y1 Or2n1b Or10ak16 Or13c7 Or12k5 Or6ae1 Or10h1 Or10d5j Or2w3b Or2g25 Or11m3 Or2ag1 Or2h1b Or2l13 Or2b11 Or2z8 Or10ag57 Or2z9 Or2k2 Or10al6
Or10c1 Or10j2 Or10ak8 Or10z1 Or10ag52 Or2d3c Or12e1 Or10d4b Or2m12 Or6p1 Or6aa1 Or2ag20 Or2g1 Or10ag58 Or2v2 Or2p2 Or2ag18 Or2t6

Genes annotated directly: involved in, ISO (6):
Or5an1, Or5an9, Or5an1b, Or5an1c, Or5an11, Or5an10
